# peroxisome signal sequence receptor activity

Organism: Rattus norvegicus
Source: Gene Ontology annotations
Aspect: molecular function
Evidence codes: IEA electronic annotation; ISO sequence orthology; ISS sequence or structural similarity

Binding to a peroxisomal targeting sequence, a short stretch of amino acids found in a protein that acts as a signal to localize the protein to the peroxisome.

Genes annotated directly (5):
- Pex19 (peroxisomal biogenesis factor 19): enables, ISO
- Pex39 (peroxisomal biogenesis factor 39): enables, ISO
- Pex7 (peroxisomal biogenesis factor 7): enables, IEA; ISO
- Pex5 (peroxisomal biogenesis factor 5): enables, ISS; ISO
- Pex5l (peroxisomal biogenesis factor 5-like): enables, ISO

Identifier: GO:0000268
Synonyms: PTS receptor
Parent terms: is a signal sequence receptor activity
